Organism: Homo sapiens
Source: Harmonizome dataset GAD Gene-Disease Associations
Set type: disease
Association: gene-disease associations curated from genetic association studies
Measurement: genetic association by data aggregation from genome-wide association and other genetic association studies

Genes (13):
KITLG, CYP17A1, HSD17B1, CYP1A1, IGF2, HSD17B4, AR, SPRY4, DND1, IGF1, PDE11A, IGF1R, IGFALS

Gene set: neoplasms, germ cell and embryonal; testicular neoplasms
disease cluster belonging to disease group cancer (Genetic Association Database)
